Organism: Homo sapiens
Source: Enrichr library Rare Diseases AutoRIF ARCHS4 Predictions
Set type: genes associated with a disease
Resource: https://amp.pharm.mssm.edu/geneshot/

Genes (200):
CFP, MX2, IL10RA, PTPN6, IRF1, LAPTM5, PPP1R18, PIK3AP1, NINJ1, HLA-E, ACSL1, SBNO2, AOAH, SOD2, VASP, FOSL2, CLEC12A, ARHGAP27, SLC43A2, SYK, BCL3, RPS6KA1, CDC42SE1, TNIP1, ARHGAP9,
NFKBIZ, GBP2, NAMPT, C11orf21, PRKCD, AKNA, TAP1, IL17RA, UNC13D, GRK2, APBB1IP, LCP1, AP5B1, MYO1F, ADGRE2, FPR1, STK40, TYMP, CHST15, UBA7, PTPRC, LITAF, HRH2, PTPRE, CLEC4E,
MYD88, HCAR2, ABTB1, NFKB1, BCL6, CFLAR, TCIRG1, PSTPIP1, CSF2RB, MYO9B, TREM1, ATG16L2, SLC11A1, C19orf38, CCR1, ARHGAP45, CSRNP1, VAV1, EFHD2, SPI1, NCKAP1L, EVI2B, MCL1, LIPN, EHBP1L1,
SIGLEC14, GPSM3, CYTH1, IRAK3, RHOG, ADAM8, NOD2, ITGAX, TRIM25, CTSS, DOK3, DOCK8, PFKFB3, TNFRSF1B, ARHGAP25, STXBP2, DPEP2, ARRB2, WIPF1, TBXAS1, CPPED1, TLR1, LILRB3, DOCK2, LILRB2,
ADCY7, VSIR, FERMT3, SMAP2, C5AR1, HCLS1, TMEM71, CYTH4, SELPLG, TLR4, NCF1B, NCF4, ICAM3, TAGAP, RELT, P2RY13, ADA2, MAN2B1, ALOX5, KDM6B, IL1B, FPR2, ARHGAP4, APOBR, ARHGAP30,
LRRC25, DDX60L, TLR2, FCGR2C, ELF4, WAS, RNF149, TLR8, PARVG, UNC93B1, HLA-B, SIGLEC9, CD53, TNFAIP2, LYN, ADGRE5, CASP5, SSH2, JAML, LILRA1, GMIP, MXD1, NCF2, ARAP1, OSCAR,
PLEK, MPEG1, RASSF5, PTAFR, PIK3CG, SIRPB2, LILRA6, FYB1, SIRPB1, THEMIS2, LGALS9, TREML4, STX11, PIK3R5, MYO1G, PLBD1, SIGLEC5, RNF19B, LILRA2, IL6R, SLC12A6, CHST11, PLCB2, AQP9, CASP4,
CLEC7A, CD300LB, NFAM1, LSP1, FGR, DENND3, EMILIN2, LCP2, ZC3H12A, GLT1D1, ADGRE1, ELL, PILRA, RASGRP4, EHD1, STAT6, NBEAL2, SQOR, SAMHD1, RIN3, NADK, FMNL1, AIF1, AMPD3, HCK

Gene list: Neutrophilic dermatosis acute febrile
